# ELK1 (ETS transcription factor ELK1)

Organism: Homo sapiens
Source: ChEA3 tissue library, retina
Content: genes co-expressed with the factor in samples of this tissue

Co-expressed genes (300):
PLP2, RGS19, TRIM25, ELL, TFE3, SNX9, POFUT1, ESYT1, KRT18, ARMC7, BCAR3, PFN1, CHMP1A, PRPF31, CHST7, TICAM1, SPR, CPNE1, EIF3I, TRIP10, RANGAP1, SHC1, SACK1G, TWF2, FLII,
S100A6, SBNO2, GART, SLC35A2, CC2D1B, GNA12, RBCK1, SLC25A43, ATG101, GSS, KIAA0930, NFKB2, GALNS, NAA10, PEDS1-UBE2V1, ZNF335, PES1, RELB, EPHA2, AIFM2, PNPLA6, CTU2, CPNE2, UTP4, FKBP1A,
BCL2L12, PIP5KL1, FRMD8, SQSTM1, HELZ2, GNL3L, WASHC5, CLIC1, ZC3H18, RPS6KA1, SLC1A5, ARHGEF35, ITGB1P1, SPATA2L, WASF2, MAFG, TEAD4, TPD52L2, TYK2, EIF2S2, SP6, PLEKHM2, MICAL2, ANKRD11, CEBPB,
PRKAG2, FECH, ULBP3, TP53TG5, AXIN1, APEH, ATIC, ITPR3, AHCY, GRWD1, STT3A, CDC25B, ITPA, GOLPH3, LIF, COTL1, PLD2, FBLIM1, PRKD2, TARS1, HSD17B10, ZGPAT, TM9SF4, VASP, PLIN3,
CTSA, ZDHHC7, MYO1C, CSNK1G2, S100A13, OSMR, WDR4, LBX2, ACO1, SNX7, ZNFX1, PIEZO1, DIAPH1, LRP5L, FTSJ1, SAE1, CSNK1D, RTEL1, SLC8B1, SLC39A1, SH3KBP1, MOB3C, ADISSP, AATF, BCAT2,
SLC16A13, CMTM3, VANGL1, RPS2, ASL, AK2, ASAP1, EBI3, WDR45, IQSEC2, MICB, GPRC5D, PLEKHF1, APOBEC3B, MYEOV, ZNF217, LTBP4, CCDC102A, CBS, MTHFD1L, BAIAP2L1, BATF3, GANAB, SHKBP1, PTBP1,
PPM1F, UBE2Z, TAF6, KIRREL1, LRRC42, ADRM1, MYBBP1A, FLNB, SLC50A1, ZNF598, TNFRSF10A, RPL12P14, CYFIP1, AREG, NECAP2, LAMB3, ICAM3, CAP1, SZRD1, SNAI1, PPP1R18, ABCF2, RHBDF2, APRT, VAT1,
CCDC86, DSG2, ERRFI1, DHX37, TRADD, HDAC7, UBASH3B, MOB3A, TNIP1, ISG15, VARS1, CAPN1, KIF1C, PSMA7, HM13, ANO6, VDR, ECE1, EEF2, RAB34, MGAT4B, GCN1, SH3BP1, CALR, ZC3H12A,
TBC1D20, SLC38A7, MLX, PAQR7, PDIA4, SNRPA, ITGA3, EIF5A, EHD1, NOB1, TXLNA, KPTN, EGFR, C11orf91, RP11-314N13.10, RER1, CH507-9B2.5, PPARG, MAVS, CLPTM1L, GMIP, MVD, TRABD, SDC4, DHX34,
ARFGAP1, TMEM102, MARS1, PPP1CA, KLHDC4, AARS1, NOC2L, SMAD3, PLCB3, MT1JP, DDX27, SMURF1, ZNF512B, NIP7, OGFR, HMGXB3, ILK, CTDP1, COLGALT1, RNPEP, GSPT1, CLUH, CANT1, SIPA1, TRIM7,
KCNJ5-AS1, GNB2, ASLP1, CAPZA1, COASY, MTHFD1, TOR1B, UTP14A, BTF3P6, ARRDC2, ZNF593, BCL9L, RHOC, IRAK1, HYOU1, STK10, IER3, POLDIP2, SPATA32, PCBP2P1, TCF3, ADGRE5, RGL3, TAP2, TBC1D2,
MROH6, SLC52A2, CELSR1, PISD, EPOR, NDE1, TPCN1, CNN2, CKLF, NSUN2, NQO1, MOV10, SQOR, CNOT12, PSMG1, ADGRG6, EIF6, TMEM63A, SERPINB8, SLC4A11, GPR39, NIBAN2, PPM1M, RPL8, PGAM1P7
